Organism: Homo sapiens
Source: Harmonizome dataset GeneSigDB Published Gene Signatures
Set type: PubMedID
Association: gene-PubMedID associations by PubMedID of publication reporting gene signature
Measurement: association by data aggregation

Genes (16):
- PRSS3 (serine protease 3)
- CXCL1 (C-X-C motif chemokine ligand 1)
- CXCL6 (C-X-C motif chemokine ligand 6)
- CXCL8 (C-X-C motif chemokine ligand 8)
- CST1 (cystatin SN)
- CXCL3 (C-X-C motif chemokine ligand 3)
- IL6 (interleukin 6)
- BIRC3 (baculoviral IAP repeat containing 3)
- CXCL2 (C-X-C motif chemokine ligand 2)
- MMP3 (matrix metallopeptidase 3)
- PRSS2 (serine protease 2)
- BCL2A1 (BCL2 related protein A1)
- CSF2 (colony stimulating factor 2)
- ADAMTS8 (ADAM metallopeptidase with thrombospondin type 1 motif 8)
- TIMP1 (TIMP metallopeptidase inhibitor 1)
- IL1B (interleukin 1 beta)

Gene list: 15930270-Table3
Study: PMID:15930270
Link: http://genesigdb.org/genesigdb/signaturedetail.jsp?signatureId=15930270-Table3
